Gene list: AIFM1
Species: Homo sapiens
Database: Enrichr library BioPlex 2017
Set type: proteins that physically interact with the named protein or belong to its complex
Resource: http://bioplex.hms.harvard.edu/

Genes (16):
ACAD10, AK2, AMZ1, APOOL, C17orf75, FAM91A1, GFER, NR2F2, PPTC7, PTPN12, SGPL1, SLC20A2, SLC25A23, THAP4, TOR1AIP1, TUBB3
